bladder cancer, dataset: 7w0x7
Homo sapiens, Enrichr library Enrichr Users Contributed Lists 2020

Set type: gene lists contributed by users
Resource: https://maayanlab.cloud/Enrichr

Genes (49):
- CDC42 (cell division cycle 42)
- POLQ (DNA polymerase theta)
- DPM1 (dolichyl-phosphate mannosyltransferase subunit 1, catalytic)
- PCNA (proliferating cell nuclear antigen)
- RFC4 (replication factor C subunit 4)
- STIL (STIL centriolar assembly protein)
- USP1 (ubiquitin specific peptidase 1)
- ANLN (anillin, actin binding protein)
- AFTPH (aftiphilin)
- UBE2T (ubiquitin conjugating enzyme E2 T)
- RASSF2 (Ras association domain family member 2)
- KNTC1 (kinetochore associated 1)
- TSPYL1 (TSPY like 1)
- TOP2A (DNA topoisomerase II alpha)
- VMA22 (vacuolar ATPase assembly factor VMA22)
- ABCD3 (ATP binding cassette subfamily D member 3)
- NDC80 (NDC80 kinetochore complex component)
- TUBA1B (tubulin alpha 1b)
- NUF2 (NUF2 component of NDC80 kinetochore complex)
- SLC31A2 (solute carrier family 31 member 2)
- CENPN (centromere protein N)
- TAF13 (TATA-box binding protein associated factor 13)
- PRR11 (proline rich 11)
- CENPF (centromere protein F)
- CENPE (centromere protein E)
- MAD2L1 (mitotic arrest deficient 2 like 1)
- ASPM (assembly factor for spindle microtubules)
- NSUN6 (NOP2/Sun RNA methyltransferase 6)
- BRI3BP (BRI3 binding protein)
- KIF4B (kinesin family member 4B)
- KIF15 (kinesin family member 15)
- PRDX4 (peroxiredoxin 4)
- NCAPG (non-SMC condensin I complex subunit G)
- CCNA2 (cyclin A2)
- KPNA2 (karyopherin subunit alpha 2)
- FEN1 (flap structure-specific endonuclease 1)
- ZYG11B (zyg-11 family member B, cell cycle regulator)
- MTHFD2 (methylenetetrahydrofolate dehydrogenase (NADP+ dependent) 2, methenyltetrahydrofolate cyclohydrolase)
- TPX2 (TPX2 microtubule nucleation factor)
- CCNB1 (cyclin B1)
- INSIG1 (insulin induced gene 1)
- ZFAND6 (zinc finger AN1-type containing 6)
- ARL6IP1 (ARL6 interacting reticulophagy regulator 1)
- LMNB1 (lamin B1)
- UNC5B (unc-5 netrin receptor B)
- NRIP1 (nuclear receptor interacting protein 1)
- MKI67 (marker of proliferation Ki-67)
- TSPYL6 (TSPY like 6)
- KIF4A (kinesin family member 4A)
